Organism: Homo sapiens
Source: ChEA3 tissue library, brain
Content: genes co-expressed with the factor in samples of this tissue

Co-expressed genes (300):
GGT6, MARCKSL1P2, PTGIR, RP11-307A17.2, EEF1A1P14, TNFRSF9, EEF1A1P6, CHST5, KLRD1, KLRK1, KCP, RP11-613M5.2, RP11-343H5.4, RP11-515E23.1, PDE6A, PARP15, EEF1A1P13, F2RL3, EEF1A1P9, TRA2A, SACK1F, SLC5A1, KCNK6, SLFN12L, FFAR2,
AMD1P4, HCAR1, NUGGC, GALR1, KCNE4, TCF23, LINC02898, ANXA8, AP002962.1, TOGARAM2, ZC3H11D, CIROZ, SPN, EFCAB3, TFAP2C, CASP14, RP11-568K15.1, RP5-1000K24.2, KCNA7, SEC14L6, RP11-113D6.10, RP11-749H20.3, CTCFL, USHBP1, LRRC74B,
ANKLE1, AL365202.1, CRACR2A, GSDMA, MR1, RPS3AP26, PPP5D1P, EEF1A1P11, AKR1B15, ZNF969P, IKZF3, RP11-286N22.8, CNOT9, CDKL1, TRIM73, SHISAL2A, ANKS4B, CFAP69, CLEC4E, CTC-281F24.3, GSG1, PTPN7, OCLN, RP11-10O17.1, IYD,
NIBAN3, RPL7P23, SIGLEC10, OLA1P3, CCDC200, RP11-455G16.1, CASP10, AC008694.2, RDH16, CATSPERB, C4orf36, PTBP2, RP11-646I6.3, GSTO2, CYP1A2, ZNF774, KLHL33, MTO1, UGT2A1, KIR3DX1, RPS3AP5, SLC30A2, STRN3, EEF1A1P5, ETNK1,
CRX, GBP6, EMX2, CEACAM1, LGSN, GCSAML, AC156455.2, SAG, TSPAN19, PINLYP, DELEC1, OPRD1, CEP95, ACKR2, SCIN, PGBD4, MEFV, H4C15, RP11-153M7.3, VNN3P, CA5B, HSD17B2, PRRG4, ZSWIM1, DSG3,
MLANA, ZC3H12D, ZNF66, CA5A, MRPL42, SPATA6L, TCAF2, ACSM2A, ACTR3C, ATP8B3, MAP1B, ANAPC15, GTF2IP7, NECTIN4, SLC47A1, TRIM38, PAX6, ARHGAP15, POTEC, C1QTNF2, HNF4A, RP1-76C18.1, SOX11, SULT2A1, CTD-2062F14.2,
RP11-628J14.1, EEF1A1P8, MIXL1, NXNL2, C1orf56, RP11-460G11.2, ZNF665, SLC37A2, ZNF835, ARID2, PRDM14, ATP10B, EMP2, RNF125, MLLT3, METTL21EP, TMEM236, LHFPL5, EEF1A1P19, MZB1, ABCA17P, CD300LG, CTC-359D24.3, EXOC3L4, CABP4,
CCL28, SCART1, TBC1D32, SLC15A1, GADL1, FBXO48, PTGR3, TECRL, HTN3, LRTM1, KIF27, PKD1L2, SH2D3A, GYG2P1, FAM110D, CCDC159, CTD-2206N4.4, GIPR, LYSMD1, LPAL2, LDHAL6CP, SLC9A4, SP110, DAAM1, SLC51A,
CTD-2554C21.2, XPNPEP3, G6PC1, C5AR2, ADRB3, TMEM154, AC109486.1, EYS, AC016712.1, NANOG, MCOLN2, REXO1L1P, ITGAX, TNIP3, TRAPPC3L, MCOLN3, ADAM29, FCAR, HNRNPA1P54, PCMTD1, ALG14, MTF2, POU5F2, TPTE2P2, ZNF557,
HERC2P5, GDF5-AS1, CA6, SERPINB4, TRIM72, IL12RB1, BCDIN3D, C16orf54, ACOT11, LILRA2, AC073065.3, VWA5B1, ZNF226, HERC2P8, ACSM2B, HTN1, YIPF7, OTUD6A, NCKAP1L, RIN2, ZNF662, ZNF785, MGAT4EP, IGKV2D-28, DAW1,
KCNJ14, TMEM209, RP11-99A14.1, AC098592.7, OR56B2, SLC25A45, TP53, SLC22A25, CASP2, HMCN2, ZBTB8B, SDR42E1, PRDM5, RPL7P6, OTOA, PCDHA4, OFCC1, RP11-15G8.1, CPM, PCMTD1P1, ZNF556, AC131263.1, AC007906.1, FAM76A, C2orf81,
PLA2G4D, SLC7A9, CTB-159G17.3, NPFFR1, TMPRSS4, FYB2, TMEM33, C3orf49, CFAP107, TIGD1, RPL7P26, FOXL2NB, CCDC38, PIP, SLIRP-OT1, BCL10, PROM2, TNFAIP8, RP11-153I24.5, CTD-2301A4.1, GTSF1, IGDCC4, TAC4, ZNF793, SYNE3

Transcription factor: POU2F3 (POU class 2 homeobox 3)
